BIOCARTA_RAN_PATHWAY
Homo sapiens, MSigDB C2, Enrichment Map gene sets

Genes (4):
RANBP1, RCC1, RANBP2, RAN
